Organism: Homo sapiens
Source: DSigDB
Evidence: PubChem bioassay activity

Targets (3):
- CYP3A4 (cytochrome P450 family 3 subfamily A member 4): Potency 3.1623 uM
- DRD3 (dopamine receptor D3)
- TDP1 (tyrosyl-DNA phosphodiesterase 1): Potency 14.581 uM

Compound: WB-4101 hydrochloride
